Structure: spermatogonial cyst
Species: Drosophila melanogaster
Database: Alliance of Genome Resources curated wild-type expression
Description: A male germline cyst consisting of 2 cyst cells and one primary spermatogonial cell. The latter is the mitotic founder of a cyst of secondary spermatogonia. Following 4 mitotic divisions, the spermatogonial cyst becomes a primary spermatocyte cyst.
Identifier: FBbt:00007138
Parent terms: is a male germline cyst
Child terms with annotated genes: spermatogonium (128); spermatogonial cyst cell (1)

Genes expressed here (4):
- DCTN2-p50 (Dynactin 2, p50 subunit): (spermatogenesis, immunohistochemistry) PMID:27742209; (adult stage, immunohistochemistry) PMID:27742209
- Inx2 (Innexin 2): (adult stage, immunohistochemistry) PMID:26116660
- how (held out wings): (adult stage, immunohistochemistry) PMID:20362539
- zpg (zero population growth): (adult stage, immunohistochemistry) PMID:26116660

Further genes annotated to more specific terms (126):
- oaf (out at first)
- CG3085 (uncharacterized protein)
- lwr (lesswright)
- Dnaaf3 (Dynein axonemal assembly factor 3)
- mei-P26 (meiotic P26)
- bam (bag of marbles)
- S-Lap3 (Sperm-Leucylaminopeptidase 3)
- Wdr92 (WD repeat domain 92)
- CG10859 (uncharacterized protein)
- S-Lap8 (Sperm-Leucylaminopeptidase 8)
- Smn (survival motor neuron)
- Rsbp15 (Radial spoke binding protein 15)
- kl-5 (male fertility factor kl5)
- Dad (Daughters against dpp)
- Dnah3 (dynein, axonemal, heavy chain 3)
- eya (eyes absent)
- S-Lap1 (Sperm-Leucylaminopeptidase 1)
- Dic61B (Dynein intermediate chain at 61B)
- tut (tumorous testis)
- Spag1 (Spag1 axonemal dynein assembly factor)
- brat (brain tumor)
- CG13168 (uncharacterized protein)
- AGO3 (Argonaute 3)
- CG18675 (uncharacterized protein)
- solo (sisters on the loose)
- CG12104 (uncharacterized protein)
- nanos (nanos)
- neb (nebbish)
- AP-1gamma (Adaptor Protein complex 1, gamma subunit)
- Fmr1 (Fragile X messenger ribonucleoprotein 1)
- kl-3 (male fertility factor kl3)
- Uba2 (Ubiquitin-like activating enzyme 2)
- Phf7 (PHD finger protein 7)
- MBD-like (Methyl-CpG binding domain protein-like)
- Prosalpha6 (Proteasome alpha6 subunit)
- CG10958 (uncharacterized protein)
- achi (achintya)
- me31B (maternal expression at 31B)
- Nop17l (Nop17 like)
- Dhc62B (Dynein heavy chain at 62B)
- Dhc98D (Dynein heavy chain at 89D)
- Dnaaf4 (Dynein axonemal assembly factor 4)
- CG8272 (uncharacterized protein)
- ODA-Dnal1 (Outer dynein arm dynein axonemal light chain 1)
- mmm (missing minor mitochondria)
- Taf1 (TBP-associated factor 1)
- stil (stand still)
- l(2)41Ab (lethal (2) 41Ab)
- Dnaaf6 (Dynein axonemal assembly factor 6)
- Aos1 (Activator of SUMO 1)
- eIF4G1 (eukaryotic translation initiation factor 4G1)
- apt (apontic)
- Rsph9 (Radial spoke head protein 9)
- dlg1 (discs large 1)
- Rsph3 (Radial spoke head protein 3)
- Tektin-C (Tektin C)
- S-Lap4 (Sperm-Leucylaminopeptidase 4)
- tilB (touch insensitive larva B)
- Nep4 (Neprilysin 4)
- CG15547 (uncharacterized protein)
- aub (aubergine)
- DCP1 (Decapping protein 1)
- S-Lap7 (Sperm-Leucylaminopeptidase 7)
- Fuca (alpha-L-fucosidase)
- dtr (defective transmitter release)
- loopin-1 (loopin-1)
- lola (longitudinals lacking)
- gskt (gasket)
- lobo (lost boys)
- Zmynd10 (Zinc finger MYND-type containing 10)
- CG13501 (uncharacterized protein)
- Marf (Mitochondrial assembly regulatory factor)
- CG30275 (uncharacterized protein)
- Dnaaf5 (Dynein axonemal assembly factor 5)
- CG13202 (uncharacterized protein)
- uri (unconventional prefoldin RPB5 interactor)
- Pc (Polycomb)
- Ptp61F (Protein tyrosine phosphatase 61F)
- CG17266 (uncharacterized protein)
- pcm (pacman)
- Gas8 (Growth arrest specific protein 8)
- cnn (centrosomin)
- Rsph4a (Radial spoke head protein 4a)
- N (Notch)
- CG9313 (uncharacterized protein)
- ms(2)29F
- wam (wampa)
- Dhc36C (Dynein heavy chain at 36C)
- Ulp1 (Ulp1)
- Hsp60C (Heat shock protein 60C)
- CG17687 (uncharacterized protein)
- CG15143 (uncharacterized protein)
- S-Lap5 (Sperm-Leucylaminopeptidase 5)
- Dnali1 (Dynein axonemal light intermediate chain 1)
- CG30268 (uncharacterized protein)
- CG15144 (uncharacterized protein)
- Prosalpha3 (Proteasome alpha3 subunit)
- Dhc16F (Dynein heavy chain at 16F)
- Tbp (TATA binding protein)
- CG17564 (uncharacterized protein)
- Sumo (Small ubiquitin like modifier)
- E(z) (Enhancer of zeste)
- CG17450 (uncharacterized protein)
- eRF3 (eukaryotic translation release factor 3)
- CG10750 (uncharacterized protein)
- gudu (gudu)
- CG1571 (uncharacterized protein)
- Tektin-A (Tektin A)
- CG13917 (uncharacterized protein)
- Gga (Golgi-localized, gamma-adaptin ear containing, ARF binding protein)
- Cyp40 (Cyclophilin 40)
- CG15145 (uncharacterized protein)
- CG15373 (uncharacterized protein)
- BigH1 (Histone H1 variant BigH1)
- CG10839 (uncharacterized protein)
- Ccdc39 (Coiled-coil domain containing protein 39)
- S-Lap2 (Sperm-Leucylaminopeptidase 2)
- CG17230 (uncharacterized protein)
- TbCMF46 (TbCMF46)
- Rsph1 (Radial spoke head protein 1)
- Rab11 (Rab11)
- Rcd-1r (Rcd-1 related)
- tj (traffic jam)
- eIF4E1 (eukaryotic translation initiation factor 4E1)
- shi (shibire)
- zfh1 (Zn finger homeodomain 1)
